Gene list: PMC10363152-42003 2023 Article 5132.pdf-3-TCF7L2 TCF7L2
Species: Homo sapiens
Database: Enrichr library Rummagene transcription factors
Study: PMC10363152
Set type: gene sets mined from supplementary tables of open-access papers
Resource: https://rummagene.com/

Genes (12):
- ELN (elastin)
- COL1A1 (collagen type I alpha 1 chain)
- FLNA (filamin A)
- ADIPOQ (adiponectin, C1Q and collagen domain containing)
- ACTA1 (actin alpha 1, skeletal muscle)
- PLCB1 (phospholipase C beta 1)
- MB (myoglobin)
- COL1A2 (collagen type I alpha 2 chain)
- PLK2 (polo like kinase 2)
- HSPA1A (heat shock protein family A (Hsp70) member 1A)
- COL5A2 (collagen type V alpha 2 chain)
- COL3A1 (collagen type III alpha 1 chain)
